# lipoprotein biosynthetic process

Organism: Macaca mulatta
Source: Gene Ontology annotations
Aspect: biological process
Evidence codes: IEA electronic annotation; ISS sequence or structural similarity

The chemical reactions and pathways resulting in the formation of any conjugated, water-soluble protein in which the covalently attached nonprotein group consists of a lipid or lipids.

Genes annotated directly (1):
- APOE (apolipoprotein E): involved in, IEA; ISS

Identifier: GO:0042158
Synonyms: lipoprotein anabolism; lipoprotein biosynthesis; lipoprotein formation; lipoprotein synthesis
Parent terms: is a macromolecule biosynthetic process; is a lipoprotein metabolic process
